microRNA set: MRPL20
Species: Homo sapiens
Database: miEAA, NPInter precursor

microRNAs (3):
- hsa-mir-6807
- hsa-mir-107
- hsa-mir-6838
